GO term: presynaptic dense core vesicle exocytosis
Species: Xenopus tropicalis
Database: Gene Ontology annotations
Description: The secretion of molecules (e.g. neuropeptides and neuromodulators such as serotonin and dopamine) contained within a membrane-bounced dense in response to increased presynaptic cytosolic calcium levels.
Identifier: GO:0099525
Parent terms: is a calcium ion-regulated exocytosis of neurotransmitter; is a neuronal dense core vesicle exocytosis
Aspect: biological process
Evidence codes: IBA biological aspect of ancestor

Genes annotated directly (3):
- stxbp2 (syntaxin binding protein 2): involved in, IBA
- stxbp1 (syntaxin binding protein 1): involved in, IBA
- stxbp3 (syntaxin binding protein 3): involved in, IBA
